inherited metabolic disorder
Homo sapiens, DISEASES (Jensen lab), knowledge channel; confidence from 1 to 5

A disease of metabolism that is characterized by enzyme deficiency or accumulation of enzymes or toxins which interfere with normal function due to inherited enzyme abnormality.

Identifier: DOID:655
Synonyms: Inborn Errors of Metabolism; inborn metabolism disorder; Inborn Metabolism Error; metabolic hereditary disorder; metabolism, inborn errors
Parent terms: is a disease of metabolism; is a genetic disease
Child terms with annotated genes: aceruloplasminemia (1); vitamin metabolic disorder (6); pyrimidine metabolic disorder (1); poor metabolism of thiopurines (1); trimethylaminuria (1); warfarin resistance (7); warfarin sensitivity (5); aromatase excess syndrome (1); dopamine beta-hydroxylase deficiency (1); hyperphosphatemic familial tumoral calcinosis (3); sepiapterin reductase deficiency (1); congenital leptin deficiency (1); isolated elevated serum creatine phosphokinase levels (1); isolated hyperchlorhidrosis (1); Gordon Holmes syndrome (2); Greenberg dysplasia (1); porphyria (9); plasma protein metabolism disease (6); bilirubin metabolic disorder (7); carbohydrate metabolic disorder (301); lipid metabolism disorder (100); lysosomal storage disease (66); progeria (2); renal tubular transport disease (16); purine-pyrimidine metabolic disorder (13); mitochondrial metabolism disease (158); metal metabolism disorder (19); Familial Amyloidosis (46); Hereditary Hyperbilirubinemia (2); Metabolic Brain Diseases, Inborn (191); Amino Acid Transport Disorders, Inborn (2); peroxisomal disease (26); cerebral amyloid angiopathy (13); amino acid metabolic disorder (111)

Genes annotated directly (4):
- APOC2 (apolipoprotein C2): confidence 4, AmyCo; UniProtKB-KW
- APOE (apolipoprotein E): confidence 4, AmyCo; UniProtKB-KW
- SAA1 (serum amyloid A1): confidence 3, AmyCo
- SAA2 (serum amyloid A2): confidence 3, AmyCo

Genes annotated directly: confidence 5, MedlinePlus | confidence 4, UniProtKB-KW (116):
ABCC8, AGL, ALG12, APPL1, ARSA, ARSB, BCKDHA, BCKDHB, BLK, CCR5, CDKAL1, CEL, CLN3, CLN5, CLN6, CLN8, COG5, COX10, COX15, COXFA4, CTLA4, CTSD, DBT, DNAJC5, DOLK,
ETFA, ETFB, ETFDH, FOXP3, G6PC1, GAA, GBA1, GBE1, GCDH, GCK, GLB1, GM2A, GNPTAB, GNPTG, GNS, GRN, GUSB, HEXA, HEXB, HGSNAT, HNF1A, HNF1B, HNF4A, IDS, IDUA,
IL2RA, INS, IRS1, KCNJ11, KCNQ1, KLF11, LAMP2, LDLRAP1, LPL, LRPPRC, MCOLN1, MFSD8, MT-ATP6, MT-ND1, MT-ND2, MT-ND3, MT-ND5, MT-ND6, NAGLU, NARS2, NDUFAF5, NDUFS7, NDUFV1, NEUROD1, NPC1,
NPC2, PAH, PAX4, PDHA1, PDX1, PEX1, PEX10, PEX11B, PEX12, PEX13, PEX14, PEX16, PEX19, PEX2, PEX26, PEX3, PEX5, PEX6, PEX7, PFKM, PHYH, PMM2, POLG, PPT1, PSAP,
PTPN22, PYGL, PYGM, SCO2, SDHA, SGSH, SLC35A2, SLC37A4, SLC3A1, SLC7A9, SMPD1, SUMF1, SUMO4, SURF1, TACO1, TCF7L2

Genes annotated directly: confidence 5, MedlinePlus (312):
COQ7, MT-TL1, SLC40A1, RNF216, GNE, AKR1D1, CTSA, NDUFA12, SLC25A13, CPT2, PNPLA6, AMPD1, ACADS, MT-TW, NDUFV2, FMO3, MT-TI, GRHPR, MCCC1, AUH, HSD3B7, DLAT, PHGDH, HLCS, PGK1,
ARG1, CASR, MCEE, FH, GSS, NDUFA1, DLD, IVD, TIMMDC1, UQCRB, SLC25A1, APRT, SLC30A10, OTC, MTFMT, HADH, TTC19, PET100, FASTKD2, GTPBP3, HADHB, MT-CO1, MT-CYB, MAN2B1, F9,
COQ2, LCAT, NDUFB10, ABAT, SDHAF1, CACNA1S, MT-ND4, HSD17B4, PEPD, MTTP, ASAH1, UROD, GALNT3, COA6, TMEM126B, LYRM7, PRPS1, GLA, MOCOS, COX6B1, TAT, DPYS, DHCR7, ACAD9, MCM6,
AGA, HPRT1, ACAT1, PCCB, COA7, GGCX, OAS1, MCCC2, COX8A, MTNR1B, HLA-DRB1, PNPT1, NDUFS3, CPOX, ACADM, GALE, MTHFR, SAR1B, NQO1, HGD, AGXT, MVK, HAMP, NDUFAF2, PNPO,
DPYD, RRM2B, CYP2C9, UCP2, CYP4F2, MBOAT7, LIAS, CTNS, SI, HFE, NDUFA13, MANBA, ATP7B, COQ8A, LDLR, GNA11, ABHD5, ELAC2, UROS, PPA2, FUCA1, GPHN, ALDOB, ETHE1, TCN2,
TYMP, IL6, SERAC1, ACADVL, AIFM1, NDUFS2, TSFM, DBH, COX14, SUOX, COQ8B, HLA-DQA1, ITPR3, NDUFB3, GFM1, NDUFAF1, UQCRC2, GLUD1, PRODH, POR, NAGS, CP, ALAS2, LIPT1, HJV,
OPA3, SLC25A20, NDUFS4, TRMU, NUBPL, CYP2A6, ALDH5A1, ABCB1, NEU1, CLPB, UGT1A1, TFR2, PPM1K, FECH, UQCC2, BOLA3, MMUT, COQ4, AMACR, FBXL4, SLC16A1, TRIB1, NDUFS1, NGLY1, COA5,
VKORC1, G6PD, MMAA, ALDH4A1, SCN4A, APOB, IDH2, GALK1, MAOA, GNMT, PDSS1, AHCY, NDUFB11, COQ6, ASS1, NDUFA10, HLA-DQB1, TPMT, SLC39A14, PDHX, TRPM6, MT-CO2, ECM1, TPK1, CYC1,
ABCC2, LIPA, ACSF3, DNAJC19, TK2, ANGPTL3, TAFAZZIN, TTPA, CPS1, GATM, PRNP, CPT1A, PNPLA3, ATP7A, NDUFAF6, D2HGDH, ACOX1, SLC22A5, ASL, DGUOK, MMAB, FTCD, MMADHC, IGF2BP2, FAH,
MPV17, ECHS1, FOLR1, NDUFA2, FGF23, MOCS1, MT-TV, NAGA, MT-CO3, NDUFS8, MT-ND4L, TM6SF2, DCXR, CBS, SLC25A15, XDH, PDSS2, L2HGDH, COX20, UQCRQ, DDC, CAT, GAMT, CAV3, PDP1,
GLDC, HMBS, PCCA, AMT, HAL, KL, TIMM8A, PET117, GALC, CYP27A1, SLC19A3, MAT1A, HPD, COQ9, PC, PPOX, PDHB, NFU1, CALU, OSMR, FOXRED1, SUCLG1, ABCA1, EARS2, NDUFS6,
GCKR, LCT, SLC6A8, HOGA1, MOCS2, TWNK, TPI1, SLC25A19, NDUFAF4, FARS2, HADHA, GFM2, COX5A, LBR, IL31RA, SUCLA2, SCO1, SLC46A1, AASS, BCS1L, MTR, BTD, PCSK9, IARS2, SLC7A7,
NDUFAF3, MT-TK, NDUFB9, NDUFA9, SLC6A19, ALAD, HIBCH, COA8, NDUFA11, COA3, MTRR, GALT

Genes annotated directly: confidence 4, AmyCo (33):
ACTA2, ACTB, ACTG1, AGRN, ALB, APCS, APOA2, APOA4, AZGP1, B2M, C3, C9, CLU, DCD, EEF1A1, FGA, GPC1, HBB, HBZ, HSPG2, IAPP, KRT1, KRT14, KRT5, LACRT,
LAMA1, LECT2, LGALS7, LYZ, SDC1, SDC2, SDC3, SERPINA3

Genes annotated directly: confidence 4, UniProtKB-KW (141):
ADIPOQ, ADRB3, AGPAT2, AKT2, ALDOA, ALG1, ALG11, ALG13, ALG2, ALG3, ALG6, ALG8, ALG9, ALG9-2, ALMS1, ANGPTL8, ARSK, ATP13A2, ATP6AP1, ATP6AP2, B3GLCT, B4GALT1, BCAR1, BSCL2, CAD,
CAMLG, CAPN10, CAV1, CAVIN1, CD38, CELA2A, CISD2, CLCN6, CLEC16A, CLPS, COG1, COG2, COG3, COG4, COG6, COG7, COG8, CTSF, DCAF17, DDOST, DHRSX, DMXL2, DNAJC3, DPAGT1, DPM1,
DPM2, DPM3, DUT, DYRK1B, EDEM3, EIF2AK3, ENO3, ENPP1, EPM2A, FCSK, FUT8, GALNS, GALNT2, GCGR, GCH1, GET4, GLIS3, GSK3A, GSK3B, GYG1, GYS1, GYS2, H0YJ60_HUMAN, HYAL1, IER3IP1,
IFIH1, INPPL1, INSR, KCTD7, LDHA, LEP, LIPE, MAFA, MAGT1, MANF, MAPK8IP1, MCF2L2, MGAT2, MIA3, MPDU1, MPI, MRPL39, NUS1, PCYT1A, PGAM2, PGM1, PHKA1, PHKA2, PHKB, PHKG2,
PLAGL1, PPARG, PPP1R15B, PPP1R3A, PRKAG2, PTF1A, PTPRN, PTPRN2, PTS, QDPR, RETN, RFT1, RFX6, SH2B3, SLC16A11, SLC16A13, SLC19A2, SLC2A4, SLC30A8, SLC35A1, SLC35C1, SLC39A8, SRD5A3, SSR4, STAT3,
STT3A, STT3B, STX5, SUGCT, TBC1D4, TMEM165, TPP1, TRMT10A, UCP1, UCP3, VMA12, VMA22, VPS33A, WFS1, YIPF5, ZFP57

Genes annotated directly: confidence 4, AmyCo | confidence 5, MedlinePlus (8):
APOA1, APOC3, APP, CST3, GSN, ITM2B, SERPINA1, TTR

Further genes annotated to more specific terms (103):
- ABCD1 (ATP binding cassette subfamily D member 1)
- ABCG2 (ATP binding cassette subfamily G member 2 (JR blood group))
- ABCG5 (ATP binding cassette subfamily G member 5)
- ABCG8 (ATP binding cassette subfamily G member 8)
- ADA (adenosine deaminase)
- ADRA2A (adrenoceptor alpha 2A)
- AFG3L2 (AFG3 like matrix AAA peptidase subunit 2)
- AGPS (alkylglycerone phosphate synthase)
- ALDH3A2 (aldehyde dehydrogenase 3 family member A2)
- ALPL (alkaline phosphatase, biomineralization associated)
- ANK1 (ankyrin 1)
- AP3B1 (adaptor related protein complex 3 subunit beta 1)
- AP3D1 (adaptor related protein complex 3 subunit delta 1)
- BLOC1S3 (biogenesis of lysosomal organelles complex 1 subunit 3)
- BLOC1S5 (biogenesis of lysosomal organelles complex 1 subunit 5)
- BLOC1S6 (biogenesis of lysosomal organelles complex 1 subunit 6)
- BSND (barttin CLCNK type accessory subunit beta)
- CA12 (carbonic anhydrase 12)
- CIDEC (cell death inducing DFFA like effector c)
- CLCN5 (Cl-/H+ antiporter 5)
- CLCNKA (chloride voltage-gated channel Ka)
- CLCNKB (chloride voltage-gated channel Kb)
- CXCR4 (C-X-C motif chemokine receptor 4)
- CYP19A1 (cytochrome P450 family 19 subfamily A member 1)
- DCT (dopachrome tautomerase)
- DNA2 (DNA replication helicase/nuclease 2)
- DNAJC21 (DnaJ heat shock protein family (Hsp40) member C21)
- DNAJC30 (DnaJ heat shock protein family (Hsp40) member C30)
- DTNBP1 (dystrobrevin binding protein 1)
- EFL1 (elongation factor like GTPase 1)
- EPB42 (erythrocyte membrane protein band 4.2)
- FXN (frataxin)
- GJC2 (gap junction protein gamma 2)
- GNPAT (glyceronephosphate O-acyltransferase)
- GPR143 (G protein-coupled receptor 143)
- HEPACAM (hepatic and glial cell adhesion molecule)
- HPS1 (HPS1 biogenesis of lysosomal organelles complex 3 subunit 1)
- HPS3 (HPS3 biogenesis of lysosomal organelles complex 2 subunit 1)
- HPS4 (HPS4 biogenesis of lysosomal organelles complex 3 subunit 2)
- HPS5 (HPS5 biogenesis of lysosomal organelles complex 2 subunit 2)
- HPS6 (HPS6 biogenesis of lysosomal organelles complex 2 subunit 3)
- HSD17B3 (hydroxysteroid 17-beta dehydrogenase 3)
- KCNJ1 (potassium inwardly rectifying channel subfamily J member 1)
- KCNJ6 (potassium inwardly rectifying channel subfamily J member 6)
- KIT (KIT proto-oncogene, receptor tyrosine kinase)
- LMNA (lamin A/C)
- LRMDA (leucine rich melanocyte differentiation associated)
- LRP2 (LDL receptor related protein 2)
- LTF (lactotransferrin)
- LYST (lysosomal trafficking regulator)
- MAGED2 (MAGE family member D2)
- MC1R (melanocortin 1 receptor)
- MGME1 (mitochondrial genome maintenance exonuclease 1)
- MITF (melanocyte inducing transcription factor)
- MLC1 (modulator of VRAC current 1)
- MLPH (melanophilin)
- MT-TF (mitochondrially encoded tRNA phenylalanine)
- MT-TH (mitochondrially encoded tRNA histidine)
- MT-TP (mitochondrially encoded tRNA proline)
- MT-TS1 (mitochondrially encoded tRNA serine 1 (UCN))
- MT-TS2 (mitochondrially encoded tRNA serine 2 (AGU/C))
- MT-TT (mitochondrially encoded tRNA threonine)
- MYD88 (MYD88 innate immune signal transduction adaptor)
- MYO5A (myosin VA)
- MYO5B (myosin VB)
- OCA2 (OCA2 melanosomal transmembrane protein)
- OCRL (OCRL inositol polyphosphate-5-phosphatase)
- OPA1 (OPA1 mitochondrial dynamin like GTPase)
- PKLR (pyruvate kinase L/R)
- PLIN1 (perilipin 1)
- PLP1 (proteolipid protein 1)
- PNP (purine nucleoside phosphorylase)
- POLG2 (DNA polymerase gamma 2, accessory subunit)
- POLR3A (RNA polymerase III subunit A)
- POLR3B (RNA polymerase III subunit B)
- PRICKLE3 (prickle planar cell polarity protein 3)
- PSMB8 (proteasome 20S subunit beta 8)
- RAB27A (RAB27A, member RAS oncogene family)
- RNASEH1 (ribonuclease H1)
- RRM1 (ribonucleotide reductase catalytic subunit M1)
- SBDS (SBDS ribosome maturation factor)
- SCNN1B (sodium channel epithelial 1 subunit beta)
- SCNN1G (sodium channel epithelial 1 subunit gamma)
- SLC12A1 (solute carrier family 12 member 1)
- SLC12A3 (solute carrier family 12 member 3)
- SLC24A5 (solute carrier family 24 member 5)
- SLC25A4 (solute carrier family 25 member 4)
- SLC2A9 (solute carrier family 2 member 9)
- SLC45A2 (solute carrier family 45 member 2)
- SLC4A1 (solute carrier family 4 member 1 (Diego blood group))
- SNAI2 (snail family transcriptional repressor 2)
- SPG7 (SPG7 matrix AAA peptidase subunit, paraplegin)
- SPR (sepiapterin reductase)
- SPTA1 (spectrin alpha, erythrocytic 1)
- SPTB (spectrin beta, erythrocytic)
- SRP54 (signal recognition particle 54)
- STX3 (syntaxin 3)
- TGFBI (transforming growth factor beta induced)
- TOP3A (DNA topoisomerase III alpha)
- TREM2 (triggering receptor expressed on myeloid cells 2)
- TYR (tyrosinase)
- TYROBP (transmembrane immune signaling adaptor TYROBP)
- TYRP1 (tyrosinase related protein 1)
